# rve

Organism: Homo sapiens
Source: Enrichr library Pfam Domains 2019
Set type: genes whose proteins contain a domain or belong to a family
Resource: https://pfam.xfam.org/

Genes (9):
ERVK-10 ERVK-11 ERVK-18 ERVK-19 ERVK-25 ERVK-6 ERVK-7 ERVK-8 HERVK_113
